Organism: Dictyostelium discoideum
Source: Gene Ontology annotations
Aspect: molecular function
Evidence codes: IBA biological aspect of ancestor; IDA direct assay; IEA electronic annotation; ISS sequence or structural similarity

Genes annotated directly (1):
- sr: enables, IDA PMID:10987137; IDA PMID:15896778; IDA PMID:8660315; IEA; 2 more

GO term: sepiapterin reductase (NADP+) activity
Catalysis of the reactions: 7,8-dihydrobiopterin + NADP+ = sepiapterin + NADPH + H+ and (6R)-L-erythro-5,6,7,8-tetrahydrobiopterin + 2 NADP+ = 6-pyruvoyl-5,6,7,8-tetrahydropterin + 2 H+ + 2 NADPH.
Identifier: GO:0004757
Parent terms: is a oxidoreductase activity, acting on the CH-OH group of donors, NAD or NADP as acceptor
